Organism: Homo sapiens
Source: Enrichr library Rare Diseases AutoRIF ARCHS4 Predictions
Set type: genes associated with a disease
Resource: https://amp.pharm.mssm.edu/geneshot/

Genes (200):
PSD4, TMC6, ANKRD44, TRANK1, TCF7, RASSF2, CTD-2207O23.3, PLXNC1, TRIM22, KDM2A, BLK, PARP14, PIK3CD, TRAPPC10, RNF169, ADAR, PIKFYVE, MYO9B, GRK6, DOCK8, SPG11, NIN, SLC12A6, OGT, ADCY7,
GVINP1, SMG1, WASHC4, THEMIS2, AKAP13, ACAP1, PTPN6, FYB1, ARHGEF6, RUBCNL, HCLS1, JAK3, IL4R, KLF13, DOCK11, CCDC88B, CORO1A, MARF1, ETS1, SUN2, RASSF3, GPSM3, CD48, FGD3, MCL1,
CSK, RASGRP2, PIK3CG, CELF2, ARHGAP4, SSH2, KAT6A, STK4, EVI2B, TMEM131L, SMAP2, PLEKHA2, RAPGEF1, TLN1, PTK2B, XPO6, PELI1, IL21R, MAP3K3, RASAL3, SP140, IRAG2, DOCK10, PRKCH, AKNA,
SP3, AOAH, LYST, HERC1, PPP1R16B, ATM, FNBP1, INPP4A, RNF213, PAX5, GRAPL, MYO1F, PDE7A, CBL, HLA-E, LNPEP, NLRC3, NLRP1, SYNE3, RIC1, STAT5B, LRRK2, PIK3AP1, GMIP, ALOX5,
TEP1, UHRF2, CCDC88C, PTPRC, IKZF1, NCKAP1L, NLRC5, C11orf21, HLA-B, PPP4R3A, MYCBP2, ATP2A3, WIPF1, ATP11B, RESF1, CDKN1B, P2RY8, ARHGAP30, WDFY4, MBNL1, LCP1, PREX1, MOB3A, HECA, ITGA4,
LEF1, PLCB2, RBL2, SASH3, SIPA1, CCDC69, ADGRE5, INPP5D, STAT6, BCL2, WAS, ARHGAP45, FMNL1, CYTH1, CARD11, USP15, CDC42SE1, KDM7A, CD6, FCRL1, SORL1, MAP3K1, LAPTM5, ITPKB, ARHGAP25,
DENND1C, NBEAL2, KLF2, RBM33, SF3B1, ACTR2, RP11-488L18.4, APAF1, SMCHD1, ARHGEF1, PCNX1, IL17RA, TAGAP, DDX17, SYK, TXNIP, BIRC6, MYO1G, AC013264.1, RASA3, DOCK2, ROCK1, ITGAL, ARAP1, MSL2,
NUP50, VPS13C, RASSF5, UTRN, GRK2, CARMIL2, GNA13, MAP4K1, CSF2RB, MX2, ELF1, CD37, ARHGAP9, APBB1IP, FAM53B, PARVG, CTB-133G6.1, RCSD1, IL16, BTN3A1, RIPOR2, LY75, CYLD, ADD3, TMC8

Gene set: Chromosome 13q deletion
